Organism: Homo sapiens
Source: miEAA, miRTarBase mature

microRNAs (11):
hsa-miR-5692c hsa-miR-5011-5p hsa-miR-5692b hsa-miR-190a-3p hsa-miR-369-3p hsa-miR-4503 hsa-miR-1277-5p hsa-miR-374a-5p hsa-miR-374b-5p hsa-miR-6792-5p hsa-miR-410-3p

microRNA set: SLC25A27
